Organism: Homo sapiens
Source: Enrichr library BioPlex 2017
Set type: proteins that physically interact with the named protein or belong to its complex
Resource: http://bioplex.hms.harvard.edu/

Genes (14):
- DMWD (DM1 locus, WD repeat containing)
- IARS2 (isoleucyl-tRNA synthetase 2, mitochondrial)
- HSPA8 (heat shock protein family A (Hsp70) member 8)
- PALS1 (protein associated with LIN7 1, MAGUK p55 family member)
- HSPBP1 (HSPA (Hsp70) binding protein 1)
- RABGEF1 (RAB guanine nucleotide exchange factor 1)
- CLASRP (CLK4 associating serine/arginine rich protein)
- GPX7 (glutathione peroxidase 7)
- STAMBPL1 (STAM binding protein like 1)
- STAMBP (STAM binding protein)
- FAM174A (family with sequence similarity 174 member A)
- CBLC (Cbl proto-oncogene C)
- HIP1R (huntingtin interacting protein 1 related)
- C5AR2 (complement C5a receptor 2)

Gene list: GAK
